Organism: Mus musculus
Source: miEAA, MNDR mature

microRNAs (2):
mmu-let-7i-5p, mmu-miR-341-3p

microRNA set: diabetic polyneuropathy
